Myeloproliferative Disorder
Homo sapiens, Harmonizome dataset DisGeNET Gene-Disease Associations

Link: https://www.disgenet.org/browser/0/1/0/C1834582
Set type: disease
Association: gene-disease associations curated from genetic association studies
Measurement: genetic association by data aggregation from genome-wide association and other genetic association studies

Genes (202):
ABL1, ADA, AKT1, ALK, ALPP, ANGPT2, ANXA5, APC, APOE, APP, ARHGDIA, ARHGEF7, ARR3, ASCC1, ASRGL1, ATRNL1, AURKB, AXL, B3GAT1, BBC3, BCL2, BCL2L11, CAPN1, CAPN3, CASP3,
CASR, CCDC6, CCL17, CCL2, CCL20, CCL22, CCL27, CCL5, CCND1, CCNE2, CD163, CD274, CD40, CD80, CD99, CDK1, CEACAM3, CEACAM5, CEACAM7, CHUK, CLEC10A, CMYA5, COL18A1, COL4A3, COMT,
CRP, CSF2, CSF3, CTCF, CTLA4, CTNNB1, CTSG, CUX1, CXADR, CXCL1, CXCL10, CXCL8, CXCR2, CXCR3, CXCR4, CYP19A1, CYP2D6, DCN, DCTN4, DDX41, DESI1, DLL1, EBAG9, EGFR, EML4,
ENO2, EPCAM, ERBB2, ERG, ESM1, ESR1, EZH2, FANCD2, FCGR3A, FCGR3B, FN1, FOXL2, FOXM1, FOXP3, GAS6, GATA1, GFAP, GHR, GOLM1, GPER1, GTF2H1, HAVCR2, HIF1A, HLA-A, HLA-B,
HLA-DRB1, HSP90AB1, HSPA5, ICAM1, ID1, IFNG, IGF1, IGFBP1, IL10, IL17A, IL17D, IL1B, IL2, IL27, IL3, IL33, IL6, INTU, ITGA2B, ITGAL, JAK3, KANSL1, KHDRBS1, KISS1, KISS1R,
KIT, KRAS, KRT19, LAMTOR5, LTA4H, MAP1LC3B, MAP3K10, MAP3K11, MDK, MDM2, MERTK, MMP1, MMP9, MPL, MPST, MSTO1, MTX1, MUC1, MUC16, MYCN, MYDGF, NAT10, NCAM1, NDC80, NFKB1,
NKX2-1, NR1I3, NR5A1, NRIP1, NUP62, ORAI1, OVGP1, PCNA, PDGFRB, PDLIM3, PKM, PRAME, PRKAR1A, PSG2, PSMB6, PTPN11, QRSL1, RET, ROMO1, SCD, SEMA3A, SEMA6A, SH2B3, SIRT3, SIRT4,
SLC35G1, SLPI, SMUG1, SPG7, SPP1, SQSTM1, TGFB1, THPO, TK1, TKT, TLR2, TMEM97, TNF, TP53, TRIM13, TTF1, TTN, TYRO3, UCN3, VCP, VEGFA, VIM, VPS51, VTCN1, WT1,
YY1, ZEB1
